Organism: Homo sapiens
Source: Human Phenotype Ontology gene annotations

Genes with this phenotype in their diseases (1):
- PRKAG2 (protein kinase AMP-activated non-catalytic subunit gamma 2): Wolff-Parkinson-White syndrome (OMIM:194200, 2/8)

Phenotype: Ventricular preexcitation with multiple accessory pathways
A form of ventricular preexcitation due to the presence of multiple accessory pathways for cardiac conduction.
Identifier: HP:0006684
Parent terms: is a Ventricular preexcitation
